Organism: Mus musculus
Source: miEAA, miRPathDB GO Biological process mature

microRNAs (1):
mmu-miR-1948-3p

microRNA set: regulation of kinase activity
